Organism: Homo sapiens
Source: Enrichr library MAGMA Drugs and Diseases
Set type: genes mapped to variants associated with a trait
Resource: https://github.com/nybell/drugsets/tree/main/DATA/GENESETS

Genes (26):
- RRM1 (ribonucleotide reductase catalytic subunit M1)
- TUBB4A (tubulin beta 4A class IVa)
- TUBB1 (tubulin beta 1 class VI)
- ERBB2 (erb-b2 receptor tyrosine kinase 2)
- TUB (TUB bipartite transcription factor)
- TUBB2A (tubulin beta 2A class IIa)
- BRCA2 (BRCA2 DNA repair associated)
- BRCA1 (BRCA1 DNA repair associated)
- TUBB8 (tubulin beta 8 class VIII)
- TUBB2B (tubulin beta 2B class IIb)
- APC (APC regulator of Wnt signaling pathway)
- TUBA3D (tubulin alpha 3d)
- TUBA1C (tubulin alpha 1c)
- TUBB3 (tubulin beta 3 class III)
- BAX (BCL2 associated X, apoptosis regulator)
- TUBA4A (tubulin alpha 4a)
- TUBB (tubulin beta class I)
- TUBA3C (tubulin alpha 3c)
- TUBB6 (tubulin beta 6 class V)
- XRCC1 (X-ray repair cross complementing 1)
- SMARCA4 (SWI/SNF related BAF chromatin remodeling complex subunit ATPase 4)
- TUBB4B (tubulin beta 4B class IVb)
- TUBA1B (tubulin alpha 1b)
- CASP7 (caspase 7)
- TUBA1A (tubulin alpha 1a)
- TUBA3E (tubulin alpha 3e)

Gene list: Vinorelbine
